Organism: Homo sapiens
Source: Enrichr library GO Cellular Component 2026
Set type: genes annotated to a Gene Ontology cellular component
Resource: http://www.geneontology.org/

Genes (705):
AATF, ABHD14B, ABL1, ABT1, ACTR2, ACTR6, ADAD1, ADAD2, ADAR, ADARB1, ADARB2, AEN, AIRIM, AK6, AKAP8, ALKBH2, ANAPC11, ANG, ANP32B, AOPEP, APEX1, APTX, ARFGEF1, ARID5A, ARL2,
ARL4A, ATF3, ATF6, ATF6B, ATM, ATXN1, ATXN1L, AXIN1, BATF3, BAZ1A, BAZ1B, BAZ2A, BEND3, BIRC5, BLM, BMAL2, BMS1, BNC1, BOP1, BRF2, BRIX1, BRWD1, BUD23, BYSL, C11orf98,
C1D, C2CD4A, C6orf89, CAMKMT, CAPG, CAPN3, CASK, CASP1, CASP2, CASP6, CBX5, CCDC137, CCDC86, CCND2, CCNO, CCNT1, CCNY, CDC14A, CDC14B, CDC14C, CDC6, CDCA7L, CDCA8, CDK4, CDK5RAP3,
CDK8, CDKN1A, CDKN2A, CDKN2AIP, CEBPA, CENPV, CEP85, CERKL, CHD1, CHD3, CHD7, CHP2, CIAPIN1, CMAS, COIL, CPS1, CRADD, CSTB, CTCF, CUTC, DCAF13, DDB1, DDX11, DDX18, DDX21,
DDX23, DDX24, DDX27, DDX28, DDX31, DDX47, DDX5, DDX50, DDX52, DDX54, DDX55, DDX56, DEDD, DEDD2, DEK, DFFB, DGKQ, DHX33, DHX37, DHX9, DIMT1, DIS3, DKC1, DNAJB9, DNAJC2,
DNAJC21, DNTTIP1, DNTTIP2, DOLK, DUSP21, DUX4, E2F8, EBNA1BP2, EDF1, EEF1A1, EID3, EIF4A3, EIPR1, ELAVL1, ELP3, EME1, EMG1, EMX1, EN2, ENDOV, EPC1, ERCC6, ERF, ERGIC2, ERI1,
ETV4, EXOSC1, EXOSC10, EXOSC2, EXOSC3, EXOSC4, EXOSC5, EXOSC6, EXOSC7, EXOSC8, EXOSC9, FAM133B, FAM193B, FAM32A, FANCD2, FAU, FBL, FBLL1, FBXO11, FBXO25, FBXW7, FCF1, FEN1, FGF12, FGF18,
FIGNL1, FIRRM, FLNA, FMN2, FMR1, FOXI1, FOXM1, FRG1, FSAF1, FTSJ3, FXR1, GCFC2, GEMIN4, GET3, GLE1, GLI2, GNL2, GNL3, GNL3L, GON7, GPATCH4, GPER1, GRWD1, GTF2H5, GTPBP4,
GZF1, H1-10, H1-2, H1-8, HABP4, HDAC8, HDHD3, HEATR1, HECTD1, HINFP, HIRIP3, HJURP, HMGA2, HMGB2, HMGB3, HMGN2, HNRNPR, HNRNPU, HOMEZ, HOXD9, IFI16, IFI35, IK, ILF2, ILF3,
IMP3, IMP4, INKA2, INO80B, INO80E, INSR, INTS4, IPPK, ISG20, JMJD6, JUN, KAT5, KAT6A, KAT7, KATNBL1, KIF18B, KIF20B, KLF6, KLHL7, KLLN, KNOP1, KRI1, KRR1, L3MBTL1, L3MBTL3,
LAS1L, LDB2, LDOC1, LIAT1, LIN28B, LLPH, LRP1, LRWD1, LSM6, LYAR, MACROD2, MACROH2A1, MAD2L1BP, MAGED2, MAGEH1, MAK, MAK16, MAP1S, MAPKBP1, MARS1, MBIP, MCIDAS, MCM10, MCM2, MCM3,
MCM7, MCRS1, MDFIC, MDM2, MDN1, MEAF6, MED1, MED27, METTL18, METTL22, METTL5, MIF4GD, MKI67, MLIP, MNDA, MOB1B, MOB2, MORF4L2, MPHOSPH10, MPHOSPH6, MRM2, MRTO4, MTREX, MTUS1, MYBBP1A,
MYC, MYG1, MYO1C, MYSM1, N4BP1, NAA50, NANOG, NARF, NAT10, NBN, NCAPD2, NEK11, NF2, NFX1, NGDN, NIFK, NIP7, NKRF, NLE1, NLRP1, NLRP5, NMD3, NOAZFP, NOC2L, NOC3L,
NOC4L, NOL10, NOL11, NOL12, NOL3, NOL4, NOL6, NOL7, NOL8, NOL9, NOLC1, NOM1, NONO, NOP14, NOP16, NOP2, NOP53, NOP56, NOP58, NOP9, NOVA1, NOX4, NPM1, NPM2, NPM3,
NRDE2, NRG2, NRIP1, NSA2, NSD2, NSUN2, NSUN5, NTRK3, NUB1, NUCKS1, NUCLEOLIN, NUDT16, NUFIP1, NUSAP1, NVL, OARD1, OASL, ORC4, OSBPL3, P3H4, PA2G4, PAK1IP1, PANO1, PARN, PARP1,
PARP10, PARP2, PARP3, PAX9, PBRM1, PDCD11, PDCD2, PELI1, PELP1, PES1, PHF2, PHF6, PHF8, PHLDA1, PIDD1, PIH1D1, PIK3CB, PIM1, PIMREG, PIN4, PINX1, PITX1, PLK3, PLK4, PLSCR1,
PML, PNKP, PNMA1, PNO1, POLA1, POLGARF, POLN, POLR1E, POLR1G, POLR2A, POP1, POP4, POP5, POP7, PPID, PPIL1, PPM1D, PPP1CC, PRDM1, PRDM5, PRKDC, PRKRIP1, PRMT6, PSIP1, PTBP1,
PTPN11, PTPN6, PUM3, PWP1, PWP2, PYCARD, PYDC2, PYHIN1, PYM1, RAC1, RAD17, RAD51, RAN, RARA, RASL11A, RBBP5, RBIS, RBL2, RBM10, RBM15B, RBM19, RBM28, RBM34, RBM4, RBM7,
RBMX2, RBPJ, RCL1, RDM1, RELA, RESF1, REV1, REXO4, REXO5, RGCC, RGS12, RIOX1, RIOX2, RMP64, RNF169, RNF20, RORA, RPAP2, RPF1, RPF2, RPL10A, RPL11, RPL13, RPL13A, RPL19,
RPL23, RPL23A, RPL26, RPL27, RPL29, RPL3, RPL35, RPL36, RPL4, RPL5, RPL7, RPL7A, RPL8, RPL9, RPP14, RPP38, RPS10, RPS11, RPS13, RPS14, RPS19, RPS19BP1, RPS2, RPS25, RPS26,
RPS27A, RPS27L, RPS3, RPS3A, RPS6, RPS6KA3, RPS7, RPS9, RRN3, RRP1, RRP12, RRP1B, RRP36, RRP7A, RRP8, RRP9, RRS1, RSL1D1, RSL24D1, RTF2, RXRB, S100A16, SAP30L, SAPCD2, SBDS,
SCAF11, SDAD1, SDCBP2, SELENBP1, SENP3, SERPINB13, SETD7, SETMAR, SETX, SF3B1, SF3B3, SFR1, SGF29, SHQ1, SIRT1, SIRT2, SIRT6, SIRT7, SIX1, SKP2, SLBP, SLC29A2, SLX1A, SLX4, SLX9,
SMAD2, SMARCA4, SMARCA5, SMARCB1, SMARCE1, SMC2, SMG6, SMG7, SMUG1, SNAPC1, SNRNP35, SNU13, SP100, SPATS2L, SPC24, SPG11, SPIDR, SPIN1, SPO11, SPTBN1, SPTY2D1, SRP19, SRP54, SRP68, SRPK2,
SSRP1, STAG2, STAG3, STK24, SUB1, SUMO1, SURF6, SUV39H1, SUZ12, SWI5, SYNE1, SYNE2, TAF1, TAF13, TAF15, TAF1B, TAF1C, TAF5, TANK, TAOK2, TBC1D1, TBL3, TCIM, TCOF1, TENT4A,
TENT4B, TERF1, TERF2IP, TERT, TFIP11, THAP2, THUMPD3, TLK2, TMA16, TMX1, TNPO1, TOP1, TOP2A, TOP2B, TP53, TP53TG5, TRA2A, TRAIP, TRMT10A, TRMT1L, TSPYL1, TSPYL2, TSR1, TTF1, TULP3,
TUT1, TWIST2, TXK, UBE2I, UBE2M, UBLCP1, UBTF, UCHL5, UPF3A, UPF3B, URB1, URB2, USP17L24, USP36, UTP11, UTP14A, UTP15, UTP18, UTP20, UTP25, UTP3, UTP4, UTP6, VCX, VCX3A,
VCX3B, WDR12, WDR3, WDR36, WDR43, WDR46, WDR55, WDR74, WDR75, WEE1, WRN, XIAP, XNDC1N, XPO1, XPO6, XRCC1, XRCC5, XRCC6, XRN2, YAP1, YY1AP1, ZBED6, ZBTB14, ZCCHC4, ZCCHC7,
ZCCHC8, ZCCHC9, ZEB1, ZEB2, ZFC3H1, ZFP69B, ZFP91, ZMYND8, ZNF146, ZNF16, ZNF175, ZNF274, ZNF346, ZNF354A, ZNF404, ZNF432, ZNF444, ZNF506, ZNF554, ZNF577, ZNF593, ZNF622, ZNF641, ZNF655, ZNF692,
ZNF771, ZNF800, ZPR1, ZSCAN26, ZZZ3

Gene set: Nuclear Lumen (GO:0031981)
